Organism: Homo sapiens
Source: Rat Genome Database disease ontology annotations
Evidence codes: EXP inferred from experiment; ISO sequence orthology

Genes annotated directly (12):
- CCL1 (C-C motif chemokine ligand 1): ISO PMID:12600821
- CCL11 (C-C motif chemokine ligand 11): ISO PMID:12600821; ISO PMID:15181185
- CCL17 (C-C motif chemokine ligand 17): ISO PMID:15466387
- CCL2 (C-C motif chemokine ligand 2): ISO PMID:12600821 | treatment, ISO PMID:9042155
- CCL22 (C-C motif chemokine ligand 22): ISO PMID:12600821; ISO PMID:15466387
- CCL4 (C-C motif chemokine ligand 4): ISO PMID:21273392
- CXCL10 (C-X-C motif chemokine ligand 10): ISO PMID:21273392
- CXCL9 (C-X-C motif chemokine ligand 9): ISO PMID:21273392
- IL13 (interleukin 13): treatment, ISO PMID:10857756
- SOD2 (superoxide dismutase 2): EXP from CTD PMID:10673208
- TLR3 (toll like receptor 3): ISO PMID:19009529
- TLR9 (toll like receptor 9): EXP from CTD PMID:19797157; ISO PMID:17853411

Disease: Respiratory Tract Granuloma
Granulomatous disorders affecting one or more sites in the respiratory tract.
Identifier: DOID:9002287
Synonyms: Respiratory Tract Granulomas
Parent terms: is a respiratory system disease; is a Granuloma
